Organism: Homo sapiens
Source: DisGeNET, all sources
Class: Diagnostic Procedure

Score 0.1 to 0.3 (12):
- MTHFD1 (methylenetetrahydrofolate dehydrogenase, cyclohydrolase and formyltetrahydrofolate synthetase 1)
- PKNOX1 (PBX/knotted 1 homeobox 1)
- SEC14L1 (SEC14 like lipid binding 1)
- NRIP1 (nuclear receptor interacting protein 1)
- KCNB2 (potassium voltage-gated channel subfamily B member 2)
- CORO2B (coronin 2B)
- MAP4K5 (mitogen-activated protein kinase kinase kinase kinase 5)
- GORASP2 (golgi reassembly stacking protein 2)
- ATL1 (atlastin GTPase 1)
- KIAA1217 (KIAA1217)
- UNC13C (unc-13 homolog C)
- PKN2-AS1 (PKN2 antisense RNA 1)

Disease: Neuropsychological Tests
UMLS: C0027902
